Organism: Homo sapiens
Source: Harmonizome dataset CTD Gene-Disease Associations
Set type: disease
Association: gene-disease associations by manual literature curation
Measurement: association by literature curation

Genes (954):
PTGES LEP OXT AVP TNF IL6 IL1B FOS CASP3 CAT MAPK3 TGFB1 MAPK1 IFNG ICAM1 ABCB1 GSK3B TP53 CASP8 BCL2 MYC DDIT3 AGT PTGS2 ABCC3
ABCC2 AKT1 HMOX1 ALB BAX PRL RELA CYP1A1 G6PD CASP9 VEGFA ABCC1 CCL2 CTNNB1 HSPA1A THBS1 NOS2 ABCC4 REN GADD45A NR3C1 HSPA5 SLC22A1 CDKN1A UGT1A1
VIM CLU NPPA ATF4 AQP2 SLC22A7 STAT3 IL1A SLC22A2 SPP1 CASP6 BCL2L1 CYP1A2 GSTA2 CYP3A4 COL1A1 JUN RB1 CXCL8 CYCS BDNF GPX1 FAS SLC22A6 ALDH1A1
G6PC1 EDN1 ABCG2 IGF1 TNFSF10 CDH1 CDKN1B GSTO1 MT1A ADRB1 NOS3 CYP2E1 ANXA5 CCND1 TNFRSF1A VCAM1 SOD2 PARP1 GSTM1 SLC12A1 CCN2 GPX3 HSPA1B SULT1A1 ALDOA
GCLC SERPINE1 INS EGR1 NFKB1 PCK1 POMC MMP13 NFKBIA IL2 CXCL1 UGT1A6 SLC22A8 HMGCS2 DUSP1 CTSL IL10 GSTP1 KLF6 HSPB1 CALR TAT NFE2L2 NOS1 CCNB1
HSD11B2 ID3 CDK2 CYBB HADH MAPK8 MMP9 SCNN1A NPPB HSD17B4 APP DNAJA1 ANGPTL4 RRM2 SLC2A1 PCNA NQO1 PPARG NPY BAD SLC9A3 BAK1 APOE GJA1 MGAT2
BTG1 CRYAB SARS1 XBP1 CITED2 MPO ECHS1 XIAP AHR IGFBP1 HPGD GSTM3 MGMT TIMP1 HSPE1 MDM2 PPARA CD151 ETS2 TIMP2 ACE OAT TPM1 EGFR LHB
FOXO3 ADCY7 ACHE SPARC BIN1 CST3 GSR CPT2 ATP2A2 PLA2G4A HSPD1 CYP1B1 FN1 EPO EPHX2 CALCA NR1D1 SAT1 MKI67 CYP2C9 BCL2L11 PDLIM7 CDC42 MMP1 SOD1
SLC5A5 GDF15 APOA1 IL18 BACH1 MYH7 TLR4 PPP1R15A CYP3A5 EDNRB MT1G XDH CCNG2 EIF4EBP1 MAOA FASLG ATP1A1 SGK1 PDE4B RASA3 E2F1 ODC1 TRIB3 LRPAP1 HGF
CTSB BMAL1 NOX4 MMP2 CPT1A CDK4 ATM LPL TF ACADM POR FABP4 S100A11 CYB5A CTSD RPS6KB1 CCNE1 SERPINB1 ALAS1 FLT1 HSP90AA1 CASP12 TNFRSF10B ECI1 CP
ALAD ABCB4 CCNA2 FDFT1 SLC2A2 GFAP HMGCR GSTA4 GCLM TXNRD1 PER1 PPARD LGALS3 ATF3 ABCB11 MAPK14 SIRT1 SCNN1B TGFBR2 BNIP3 TNFSF11 SCNN1G HCK ABHD2 GLUL
UGCG TCF7L2 GSTT1 GSTA3 APAF1 FADS1 EIF3A AK3 SERPINA6 CYBA APEX1 NTF3 RAC1 CAPN2 HSPA8 APOB DUSP6 GADD45B CCNG1 CFTR SLC20A1 MAP2K2 PRDX1 IFI30 HAVCR1
AKR1A1 DKK1 PLAT CRH CFLAR TXNIP KRT8 KLK1 RRAS2 GRN EEF1A1 ACOX1 CXCL2 CAMK2A BAG3 TGFB2 MCL1 MCM5 SPON2 ACO2 ESR1 TMSB4X SLC27A1 ZFP36L2 CROT
PHB1 SLC22A5 IKBKB GHR THRSP PTGIS RALGPS2 ACIN1 FASN TH FGB HDAC1 HMGCS1 SP1 BTG2 GAD1 GSN FOXO1 AHCY CXCL10 CAV1 CD14 CD44 DNAJB9 B2M
IGF1R UCP2 MSMO1 MCM2 MMP3 BID PTGS1 MCM6 UGT2B17 MAPK9 GEM ACADVL EGF ZFP36 AIFM1 CYP2B6 CBR1 CXCL12 RHOB PNP SLC25A20 DTX4 TNNI3 MAP2K3 RFC3
DRD2 SLC16A1 EPHX1 PLAU FKBP5 PPP1R12A AK4 CTH F2 LHX2 BMP4 HIF1A IL12B TYMS PF4 NDUFS8 CDK2AP2 SQLE CYB5R3 SLCO2B1 SLC3A2 EGR2 IGFBP5 GADD45G TTK
S100A9 PRNP ABCA1 MAP3K12 CES2 SLC1A5 WNT4 SLC2A5 RORA CKM NAB1 GSTM2 APOC3 ACTA1 SRC ITGA5 MTHFD2 HSD11B1 CDK1 CYP4A11 LCAT ABHD5 LDHA RGS2 ZFAND2A
MAP2K1 MYL1 ARHGEF3 DBI S100A8 STMN1 PKM TNFRSF11B GLRX RGS4 CD74 MYL2 TPMT TCF4 UBC CTSS BBC3 JUNB EIF2A GPAM CYP11A1 KNG1 PTEN TOP2A DES
PDIA4 ANXA4 SCD ETFDH PPM1A FABP1 RAN HERPUD1 FZD4 DMAC2L SEPHS2 TXN ASNS ACSL1 ADAMTS1 FYN PLA2G2A SPHK1 IL4 FGF2 CASP7 BIRC5 AKT2 TUBA1A UGDH
IRS1 CREG1 ACAA2 TMPO TFRC CCND3 CCNB2 NELFA GPR176 AMDHD2 MGST1 CEBPB EZR IL33R KCNH2 ASL ADIPOQ NFIL3 CCL19 MEF2A COL6A2 PPIB NET1 TSC1 ME1
STAR PER2 IDH1 HSP90B1 UQCRC1 ECH1 VDAC1 AR YTHDF2 MSH2 PTP4A1 MT-CO1 MAP2K6 PPP1R14C SLC5A3 PLA1A MT-CO2 GM2A NUPR1 FST CDK5 HRK KAT2B GPC1 SUCLG1
F3 TTR GSTA1 CCND2 FABP5 BUB1B CHI3L1 GLDC YWHAQ MAP3K6 ARL6IP5 SRGN KIF20A CYP7B1 VLDLR SLC23A2 GPAT3 CELF2 PDPK1 CHEK1 CDKN3 SERPINA1 UNG MEP1B HSF1
PXN PSMD12 FOXQ1 LAMC1 DCXR PTPRD CDC25B GPT NEFL RAMP1 ADORA3 PMAIP1 OSBPL8 ASH1L ATP6V0B CKB ACOX2 BCL2L2 TPD52L1 CSRP3 GCG PHEX ADCYAP1 PLIN2 G0S2
GUK1 CDC6 SQSTM1 TUBA4A ANKRD1 PDGFRA MGP COL1A2 CYP2D6 FDXR APOC1 TRAF2 BTG3 ADK ALDH2 UBE2C PRDX6 SLC10A1 COQ8A TOB1 LMNA EIF2AK3 NR1I2 GUCY1B1 EFNB3
LMCD1 ITGAE CDH2 MAP1LC3B CALB1 HADHB INSR MBP INHBA TNFRSF12A TSC22D1 DNAJB1 SRSF7 DFFA PEBP1 MAL ITGB2 CPE PVR PLTP CASP4 PSMB9 CCNE2 GNAS ANXA11
TNK2 INPP5D ERMP1 LDHD HNF1B TNFSF9 IMPACT MAPKAPK2 ADRB2 PSAP TUBB2A IGFBP3 SLC39A8 CREB1 HTRA1 CA3 GAMT MVP SLC25A4 GSTZ1 MTOR BIRC3 NAT2 KLHL7 PRKAG2
NFAT5 LDLR PDK4 IFNGR1 ALAS2 NR2F2 NEDD4L NUCLEOLIN RELN SERPINE2 TJP1 LGALS4 UBE2J1 FBL MYCBP GPC4 PNPLA2 HNRNPA2B1 CREBBP COL6A3 SREBF2 BCAT1 MSH3 MED13L FSHB
PIK3R1 RPS6 TUBB6 NGF CASP2 BIK CIDEB CLN8 HSPA9 DNAJB5 CDKN2A DECR1 VCAN ACAT1 CCAR1 HSPA4L CD36 CDC25C C1QB AQP4 H2AX CA2 PRKCB RAD51 TIE1
VAV2 TRIM28 RGS16 AKAP12 CANX TGIF1 HELLS ATP6V1B1 GPX2 MCM7 BRAF RPSA ANXA2 RHOA STAT1 PELO BCKDHA HMGN1 LY6D ARHGAP5 KRT18 ADM NFKBIZ MAF KITLG
KLF2 PRC1 CHUK TGFA ITPKA ACAT2 COL18A1 CFD FKBP4 SESN1 FCGR2B SLC20A2 ERRFI1 SREBF1 CCN4 CPN1 KLF13 F11 PPP1R2 CFL1 SOX4 CHAC1 TKT MYL9 GAST
UCK2 TUBB PARD3 BMI1 PPARGC1A IGF2 SRXN1 ITGAM STIP1 WEE1 ABCC6 ANXA1 ATG7 LYPLA1 BRD2 GALM ZAP70 UGT1A9 S100A10 NME1 ASS1 POLM PPP4R2 COL3A1 SLC47A1
PAK2 MEX3B PSMA7 YARS1 IL1RN INSIG1 STC2 PDIA6 SLC12A3 B4GALT1 TANK PLXNA2 KCTD12 IFITM2 PRKAR1A PPRC1 H1-10 PLCG1 GSTM5 ABCC5 CBS SOCS3 ALPL CRY1 PLG
UBE2D2 SERPINC1 FOSL2 FUBP1 SSR3 SUCLG2 PPP3CB RASL11B PTPRG DTYMK PRKAB1 IL1R2 ELOVL3 RRAS GSTT2 PTH TMEM229B CALM1 ENO1 PHKB AKR1B1 CYP17A1 ATP5F1D APRT NISCH
EFNB1 SDCBP ATP2A1 UBE2B UGP2 DAPK3 PDCD5 KCNK1 PKLR SLC30A1 MCM3 RBP1 SERPINH1 PLAUR IL12A MARCKS GUSB NFATC3 LCN2 PPAT ARID1A USP14 NFE2L1 CCL3 SLC22A3
PSAT1 CX3CL1 MAPT PDK1 PDCD4 PPBP HLA-F NR3C2 PEF1 HDAC4 SLC7A5 THUMPD1 CACYBP RHEB COTL1 HDAC3 PRELID3B CDC34 TMC6 ID2 ENO2 PLD1 FABP3 NR1I3 C3
ALDH18A1 ST13 RUNX3 RHOU SP3 SFXN1 TGFBR3 CD4 TPI1 TNFRSF25 SOX11 ST3GAL5 MPG H6PD E2F3 ADCK2 ABHD4 ST3GAL1 ABCB7 SERPINB2 ANXA3 UGT2B7 TNC TSPO THBS2
MAP3K7 SLC25A5 NFIC TPM2 ACAA1 MKNK2 GPT2 EIF3B TGFB3 KLF9 CSNK2A2 DCT SLC25A1 EIF1 PLK2 OTC COL4A4 SURF6 FBXL3 CYP7A1 EIF2AK1 PUM2 S100A4 EHHADH FADS2
S100A6 DNAJA2 SHMT2 DLAT DAP SLC39A10 NEFH ENPP2 ATP5MC1 SMAD2 HSD3B2 ADORA2A HES1 KLF4 BHLHE40 AKR7A3 HMGB2 CASP1 PC CHAF1B FSTL1 IL2RA SENP7 ORM1 APOA4
SELENOP FLNB NKIRAS1 CMTM8

Set: Polyuria
An increased rate of urine production. (Human Phenotype Ontology, HP_0000103)
Link: http://ctdbase.org/detail.go?type=disease&acc=MESH:D011141
